# Polyethylene Glycols

Organism: Homo sapiens
Source: Harmonizome dataset CTD Gene-Chemical Interactions
Set type: chemical
Association: gene-chemical associations by manual literature curation
Measurement: association by literature curation

Genes (9):
- CYP1A2 (cytochrome P450 family 1 subfamily A member 2)
- ALB (albumin)
- CYP3A4 (cytochrome P450 family 3 subfamily A member 4)
- SFTPC (surfactant protein C)
- FOS (Fos proto-oncogene, AP-1 transcription factor subunit)
- MPO (myeloperoxidase)
- CXCL8 (C-X-C motif chemokine ligand 8)
- PON1 (paraoxonase 1)
- ACHE (acetylcholinesterase (Yt blood group))

Link: http://ctdbase.org/detail.go?type=chem&acc=D011092
